# regulation of chylomicron remodeling

Organism: Sus scrofa
Source: Gene Ontology annotations
Aspect: biological process
Evidence codes: IEA electronic annotation

Any process that modulates the rate, frequency, or extent of chylomicron remodeling. Chylomicron remodeling is the acquisition, loss or modification of a protein or lipid within a chylomicron, including the hydrolysis of triglyceride by lipoprotein lipase and the subsequent loss of free fatty acid.

Genes annotated directly (2):
- ANGPTL3 (angiopoietin like 3): involved in, IEA
- ANGPTL4 (angiopoietin like 4): involved in, IEA

Identifier: GO:0090318
Synonyms: regulation of chylomicron remodelling
Parent terms: is a regulation of cellular component organization; is a regulation of multicellular organismal process
Regulates: regulates chylomicron remodeling
